# 17823238-TableS7b

Organism: Homo sapiens
Source: Harmonizome dataset GeneSigDB Published Gene Signatures
Set type: PubMedID
Association: gene-PubMedID associations by PubMedID of publication reporting gene signature
Measurement: association by data aggregation

Genes (10):
ACVR2B BMPR1A ERBB2 ERBB3 FGFR4 FLT4 FZD5 FZD9 NOTCH1 PTPRZ1

Study: PMID:17823238
Link: http://genesigdb.org/genesigdb/signaturedetail.jsp?signatureId=17823238-TableS7b
